GO term: histone pre-mRNA stem-loop binding
Species: Canis lupus familiaris
Database: Gene Ontology annotations
Description: Binding to a conserved stem-loop structure found in histone pre-mRNAs.
Identifier: GO:0071207
Parent terms: is a pre-mRNA binding
Aspect: molecular function
Evidence codes: IBA biological aspect of ancestor; IEA electronic annotation

Genes annotated directly (2):
- SLBP (stem-loop histone mRNA binding protein): enables, IBA; IEA
- SLBP2 (uncharacterized LOC474694): enables, IBA; IEA
